epidermis granular layer
Mus musculus, Alliance of Genome Resources curated wild-type expression

Identifier: EMAPA:32786
Parent terms: part of epidermis
Aspect: anatomical structure

Genes expressed here (41):
- Prdm1 (PR domain containing 1, with ZNF domain): (TS27, knock-in reporter) PMID:22987638
- Gjb5 (gap junction protein, beta 5): (TS28, knock-in reporter) PMID:17961533
- Krt1 (keratin 1): (TS28, immunohistochemistry) PMID:35247391
- Phex (phosphate regulating endopeptidase homolog, X-linked): (TS26, immunohistochemistry) PMID:11811562
- Ptges3 (prostaglandin E synthase 3): (TS26, immunohistochemistry) PMID:28650975
- Loricrin (loricrin cornified envelope precursor protein): (TS25, immunohistochemistry) PMID:25209981; (TS27, immunohistochemistry) PMID:10431239; 6 more
- Hoxd11 (homeobox D11): (TS26, RNA in situ) PMID:7779685
- Adh1 (alcohol dehydrogenase 1 (class I)): (TS26, RNA in situ) PMID:16047160
- Hrnr (hornerin): (TS27, immunohistochemistry) PMID:11572870
- Dapl1 (death associated protein-like 1): (TS28, immunohistochemistry) PMID:15920738; (TS28, RNA in situ) PMID:15920738
- Flg (filaggrin): (TS25, immunohistochemistry) PMID:25209981; (TS28, immunohistochemistry) PMID:25340345; 6 more
- Gjb2 (gap junction protein, beta 2): (TS26, immunohistochemistry) PMID:7889986
- Megf9 (multiple EGF-like-domains 9): (TS27, immunohistochemistry) PMID:16981854
- Cdh1 (cadherin 1): (TS27, immunohistochemistry) PMID:3539943
- Il11ra2 (interleukin 11 receptor subunit alpha 2): (TS26, RNA in situ) PMID:7813775
- Fosb (Fos B proto-oncogene, AP-1 transcription factor subunit): (TS25, immunohistochemistry) PMID:8668344
- Tgm1 (transglutaminase 1, K polypeptide): (TS26, immunohistochemistry) PMID:10984614; (TS26, RNA in situ) PMID:9448282
- Bcl6 (B cell leukemia/lymphoma 6): (TS28, RNA in situ) PMID:8912662
- Crb1 (crumbs family member 1, photoreceptor morphogenesis associated): (TS27, immunohistochemistry) PMID:14684155
- Klf4 (Kruppel-like transcription factor 4 (gut)): (TS27, immunohistochemistry) PMID:10431239
- Slc27a4 (solute carrier family 27 (fatty acid transporter), member 4): (TS25, immunohistochemistry) PMID:23271751
- Krt76 (keratin 76): (TS28, immunohistochemistry) PMID:25340345
- Gjb3 (gap junction protein, beta 3): (TS26, immunohistochemistry) PMID:7889986; (TS28, immunohistochemistry) PMID:7889986
- Hoxd9 (homeobox D9): (TS26, RNA in situ) PMID:7779685
- Cdsn (corneodesmosin): (TS28, immunohistochemistry) PMID:28095415
- Fosl2 (fos-like antigen 2): (TS27, immunohistochemistry) PMID:7700631
- Ccl11 (C-C motif chemokine ligand 11): (TS25, immunohistochemistry) PMID:25209981; (TS26, immunohistochemistry) PMID:25209981
- Cers3 (ceramide synthase 3): (TS26, RNA in situ) PMID:23689133
- Dlx3 (distal-less homeobox 3): (TS27, RNA in situ) PMID:8991098
- Calm4 (calmodulin 4): (TS27, immunohistochemistry) PMID:12970338
- Ezh2 (enhancer of zeste 2 polycomb repressive complex 2 subunit): (TS26, immunohistochemistry) PMID:19303854
- Asprv1 (aspartic peptidase, retroviral-like 1): (TS28, RNA in situ) PMID:16837463; (TS28, immunohistochemistry) PMID:16837463
- Sebox (SEBOX homeobox): (TS27, RNA in situ) PMID:10922053
- Gclc (glutamate-cysteine ligase, catalytic subunit): (TS26, immunohistochemistry) PMID:11933164
- Ivl (involucrin): (TS26, immunohistochemistry) PMID:27864691; (TS25, immunohistochemistry) PMID:25209981; 1 more
- Tff3 (trefoil factor 3, intestinal): (TS26, immunohistochemistry) PMID:28485250
- Elovl1 (ELOVL fatty acid elongase 1): (TS26, RNA in situ) PMID:23689133
- Elovl4 (ELOVL fatty acid elongase 4): (TS26, RNA in situ) PMID:23689133
- Cst6 (cystatin E/M): (TS28, immunohistochemistry) PMID:12393798
- Klk8 (kallikrein related-peptidase 8): (TS28, RNA in situ) PMID:9487112
- Kdf1 (keratinocyte differentiation factor 1): (TS24, immunohistochemistry) PMID:24075906
